Organism: Homo sapiens
Source: Human Phenotype Ontology gene annotations

Genes with this phenotype in their diseases (1):
- WBP4 (WW domain binding protein 4): NEURODEVELOPMENTAL DISORDER WITH HYPOTONIA, FEEDING DIFFICULTIES, FACIAL DYSMORPHISM, AND BRAIN ABNORMALITIES (OMIM:620852, 1/9)

Phenotype: Linear earlobe crease
A transverse linear fissure (crease) in the lobule of the ear.
Identifier: HP:0031510
Parent terms: is a Abnormal earlobe morphology
